Organism: Homo sapiens
Source: Gene Ontology annotations
Aspect: biological process
Evidence codes: IEA electronic annotation

Genes annotated directly (1):
- PRKAR1B (protein kinase cAMP-dependent type I regulatory subunit beta): involved in, IEA

Further genes annotated to more specific terms (7):
- DRD2 (dopamine receptor D2)
- GRP (gastrin releasing peptide)
- GRPR (gastrin releasing peptide receptor)
- MEF2C (myocyte enhancer factor 2C)
- NPAS2 (neuronal PAS domain protein 2)
- PENK (proenkephalin)
- UCN (urocortin)

GO term: positive regulation of fear response
Any process that activates or increases the frequency, rate or extent of fear response.
Identifier: GO:1903367
Synonyms: positive regulation of physiological fear response; up regulation of fear response; up regulation of physiological fear response; up-regulation of fear response; up-regulation of physiological fear response; upregulation of fear response
Parent terms: is a positive regulation of response to stimulus; is a positive regulation of multicellular organismal process; is a regulation of fear response
Regulates: positively regulates fear response
Child terms with annotated genes: positive regulation of behavioral fear response (7)
